Gene list: Post-traumatic epilepsy
Species: Homo sapiens
Database: Enrichr library Rare Diseases AutoRIF ARCHS4 Predictions
Set type: genes associated with a disease
Resource: https://amp.pharm.mssm.edu/geneshot/

Genes (200):
C8B, SLC43A2, LILRB4, GRINA, CEBPB, ATP6V0C, CREG1, PPP1R12C, TNIP1, MINK1, ALDH2, SIRPA, CLPTM1, ARHGEF2, EHD1, DLG4, PLEKHO2, CYP27A1, TCIRG1, PFKFB3, ATRN, NINJ1, ACAP3, IFNGR2, RP5-966M1.6,
TNFRSF1B, SIGLEC9, PDE4A, FAM20C, CCRL2, PNPLA6, AGPAT3, CCR5, BCL3, HCK, IFI30, RALGDS, TFE3, PRNP, CTSZ, GAK, ARAP1, SRC, RXRA, GRAMD1A, ARHGEF11, ACP2, C8A, METRNL, ARL8A,
ICAM1, CD163, CLCN7, MSC, ABHD12, ARHGEF10L, OSGIN1, CAMTA2, SIGLEC1, CSF1R, TOLLIP, PLEKHM2, TOM1, SLCO2B1, ITIH1, RELB, H6PD, LRP1, TMEM63B, RAB7B, CD68, ARHGAP31, C2, TICAM1, MAT1A,
SLC2A6, HEXB, OGFRL1, TMBIM1, ABR, GAA, STAB1, ARSA, POR, FURIN, TAOK2, STK40, IGSF8, CAPG, SBNO2, PC, ZC3H12A, CHMP4B, UNC93B1, NACC2, CLSTN3, NUCB1, KIAA0930, MGLL, SQOR,
LGMN, EMILIN2, MOB3C, APOC1, CTSB, ZFYVE28, PPP3R1, SLC15A3, ATP6AP1, LYNX1, RAPGEF1, PILRA, FCGRT, DPP7, PLD3, C4A, MTSS2, RNH1, INF2, SPRYD3, EPHX1, C1QC, LAMP1, ITIH4, MYO9B,
ACP5, WBP2, GPR84, RAB5C, TPCN1, NCS1, ALDH4A1, RNASE1, TMEM127, NAPA, CAMKK2, TGOLN2, IRAK2, ABCD1, CST3, SLC25A18, ACSM5, MAPKAPK2, OGFR, PIP5K1C, GAS7, LILRB2, AMPD3, EPB41L3, ACAA1,
SPSB1, NPL, MGAT1, CTSD, CTSA, C1QA, TP53INP2, ACSL1, CD81, PIK3R5, TPP1, DNAJB2, TNFAIP2, PPARD, IQSEC1, GRN, RP11-295K3.1, PLAUR, RAB35, PPP1R9B, APOE, SQSTM1, GNAI2, PPP6R2, MVP,
RNF19B, ATXN7L3, AGAP3, SLC66A2, ITPK1, USF2, MMP19, FTL, PSAP, CLIP2, MAN2B1, PXDC1, SDF4, GDI1, CD14, IER3, SPHK1, DNAJC5, SDS, NDRG2, TYMP, CALM3, ANXA11, DAGLA, RASSF4
